# oxidized pyrimidine nucleobase lesion DNA N-glycosylase activity (GO:0000703)

Organism: Homo sapiens
Source: miEAA, GO Annotations indirect mature

microRNAs (33):
hsa-miR-6787-3p, hsa-miR-451b, hsa-miR-532-3p, hsa-miR-93-5p, hsa-miR-4639-3p, hsa-miR-6845-3p, hsa-miR-4436b-3p, hsa-miR-3184-3p, hsa-miR-2116-3p, hsa-miR-5590-3p, hsa-miR-4427, hsa-miR-6828-5p, hsa-miR-16-5p, hsa-miR-7110-3p, hsa-miR-671-5p, hsa-miR-4713-5p, hsa-miR-142-5p, hsa-miR-7843-5p, hsa-miR-6735-5p, hsa-miR-8078, hsa-miR-3190-3p, hsa-miR-4761-3p, hsa-miR-98-5p, hsa-miR-6507-3p, hsa-miR-766-3p,
hsa-miR-4632-5p, hsa-miR-1207-3p, hsa-miR-92a-3p, hsa-miR-124-3p, hsa-miR-6879-5p, hsa-miR-6079, hsa-miR-320a-3p, hsa-miR-150-5p
